allergic asthma
Homo sapiens, Harmonizome dataset GAD Gene-Disease Associations

An asthma that is characterized by symptoms that are triggered by an allergic reaction caused by inhaled allergens such as dust mite allergen, pet dander, pollen and mold. Allergic asthma is airway obstruction and inflammation that is partially reversible with medication. The disease has_symptom coughing, has_symptom wheezing, has_symptom shortness of breath or has_symptom rapid breathing, and has_symptom chest tightness. (Human Disease Ontology, DOID_9415)

Set type: disease
Association: gene-disease associations curated from genetic association studies
Measurement: genetic association by data aggregation from genome-wide association and other genetic association studies

Genes (1):
- IL4R (interleukin 4 receptor)
